Gene set: transactivation
Species: Homo sapiens
Database: Harmonizome dataset GeneRIF Biological Term Annotations
Set type: biological term
Association: gene-biological term associations from literature-supported statements describing functions of genes
Measurement: association by literature curation

Genes (613):
ABCB1, ABL1, ADA, ADAM12, ADAM17, ADCY6, ADIPOQ, ADM, ADORA1, ADRA1A, ADRA2A, AFF1, AGT, AGTR1, AGTR2, AHR, AIRE, AKT1, AKT2, ALOX15, ALPI, ALX3, ANGPT2, ANGPTL3, APBA2,
APBB1, APC, APOA5, APOE, APP, AR, AREG, ASCL1, ATF1, ATF2, ATF3, ATM, ATOX1, ATP6AP2, AURKA, B2M, BACE1, BAG1, BANP, BARD1, BAX, BBC3, BCCIP, BCL2L1, BCL9,
BHLHE41, BIK, BIRC3, BIRC5, BMP4, BRCA1, BRF1, BRMS1, BRS3, BTK, CAMP, CARM1, CASP6, CASP7, CASR, CATSPER1, CAV1, CCDC62, CCKBR, CCL23, CCN1, CCN2, CCNA2, CCND1, CCNE1,
CCNT1, CD14, CD28, CD55, CDCA5, CDH1, CDK2, CDK3, CDK7, CDK9, CDKN1A, CDKN1B, CDKN2A, CDX2, CEBPA, CEBPB, CEBPD, CES1, CFTR, CHD8, CHGA, CHUK, CLN3, CLSTN1, CLSTN2,
CLSTN3, CLTC, CLU, COL2A1, CREB1, CREB3, CREBBP, CREBZF, CRK, CRYAB, CSF1R, CSNK2A1, CTBP1, CTDP1, CTNNA1, CTNNB1, CXCL10, CXCL11, CXCL12, CXCL8, CXCR4, CYBB, CYP19A1, CYP1A1, CYP24A1,
CYP2D6, CYP2E1, CYP2J2, CYP3A4, DAXX, DDAH2, DNAJC12, DPF3, DRD3, DRD4, DUOX1, DUSP1, DYNLL1, E2F1, EAF1, EAF2, EGF, EGFR, EGLN3, EGR1, EGR2, EGR3, EIF2AK2, ELF4, ELOC,
EP300, EPAS1, EPHA2, EPHB2, EPO, ERBB2, ERBB3, ERBB4, ERCC2, ERCC6, ERVK-6, ESR1, ESR2, ESRRA, ESRRG, ETS1, ETV1, ETV4, ETV5, EWSR1, F2, F2R, F2RL1, F2RL3, F3,
F7, FABP5, FABP7, FAS, FASLG, FGF2, FGG, FHL1, FHL2, FHL3, FLT1, FN1, FOS, FOXA2, FOXH1, FOXL2, FOXO3, FOXP2, FSHR, FSTL3, FTH1, FURIN, FYN, FZD10, GABPA,
GAST, GATA1, GATA3, GATA4, GATA6, GCM2, GDF15, GHRL, GLI1, GLIS1, GLIS2, GNA12, GNAS, GNRH1, GPER1, GPR101, GPS1, GPS2, GRB2, GRPR, GSK3B, GULP1, H3-4, HBEGF, HCFC1,
HDAC1, HDAC4, HDAC5, HDAC6, HEXIM1, HGF, HIF1A, HIF1AN, HIPK1, HIPK2, HLA-G, HMGB1, HMMR, HNF1A, HNF1B, HNF4A, HNRNPK, HOXA9, HR, HSPA1A, HSPG2, HTRA2, HUWE1, IFNAR2, IGF1,
IGF1R, IGFBP2, IGFBP3, IGFBP5, IL18, IL1B, IL23A, IL6, ILRUN, INSR, IRF1, IRF3, IRF5, IRF7, ITGB3BP, ITGB4, IVL, JUN, JUND, KAT2A, KAT2B, KCNMB1, KDM1A, KDR, KISS1,
KITLG, KLF4, KLF5, KLF6, KLF9, KLK3, KLRK1, KMT2A, KMT2C, KMT2D, KRAS, LCK, LEP, LEPR, LHCGR, LIN28A, LMO3, LPAR3, LPP, LRP1, LRRN1, LYN, MAFA, MAGEA2, MAP3K1,
MAP3K8, MAPK1, MAPK14, MAPK3, MCL1, MDM2, MDM4, MECP2, MED12, MED14, MED15, MEG3, MEIS1, MEN1, MET, MIF, MIR122, MIR16-1, MIR34A, MIR34C, MIR449A, MLLT10, MMP1, MMP13, MMP14,
MMP7, MMP9, MNAT1, MST1R, MTA1, MTF1, MUC5AC, MYB, MYBL2, MYC, MYCN, MYL9, MYOCD, MYOD1, NANOG, NAT10, NCOA1, NCOA2, NCOA3, NCOA4, NCOA6, NCOR1, NCOR2, NEDD8, NELFA,
NELFB, NEUROD1, NEWENTRY, NFAT5, NFATC1, NFATC2, NFATC3, NFE2L2, NFKB1, NFKBIA, NHLH2, NME1, NOS2, NOTCH1, NPC1L1, NPM1, NR0B2, NR1D1, NR1H3, NR1H4, NR1I2, NR1I3, NR2C2, NR2C2AP, NR2F2,
NR3C1, NR3C2, NR4A1, NR4A2, NR4A3, NR5A1, NR5A2, NRG1, NTRK1, NTRK2, NTRK3, NUPR1, OPRM1, OSBPL1A, PAGE4, PAGR1, PAK4, PAX2, PAX4, PAX5, PAX6, PAXIP1, PCK1, PDGFRB, PDX1,
PELP1, PEX11A, PGR, PHOX2A, PHOX2B, PIAS1, PIAS3, PIAS4, PIK3C2A, PIK3CA, PIK3CB, PIK3R1, PIMREG, PIN1, PKM, PLAC1, PLAGL1, PLAGL2, PLAU, PLD1, PLD2, PLEKHO1, PLIN1, PLSCR1, PML,
POSTN, POU1F1, POU2F3, POU5F1, PPARA, PPARD, PPARG, PPARGC1A, PPP3R1, PRKAA1, PRKACA, PRKCA, PRKCB, PRKCD, PRKCE, PRKCQ, PRKCZ, PRKD3, PRLR, PRNP, PROC, PROCR, PROP1, PRSS1, PRSS2,
PSEN1, PSEN2, PSENEN, PSMA7, PTEN, PTGER2, PTGS2, PTH, PTH1R, PTK2, PTK2B, PYGO2, RAC1, RAD9A, RAF1, RAN, RANBP9, RARB, RB1, RBM5, RBPJ, REL, RELA, REN, REST,
RET, RFX4, RIT1, RNF14, RNF25, RPL23, RUNX1, RUNX2, RUVBL1, RUVBL2, RXRA, S1PR1, S1PR3, SART3, SCD, SCTR, SELENOP, SENP1, SENP3, SENP8, SERPINA6, SERTAD1, SETD7, SFN, SGK1,
SHH, SIRT1, SKP2, SLC19A1, SLC22A2, SLC51A, SLC51B, SLIRP, SLPI, SMAD2, SMAD3, SMAD4, SMARCA2, SMARCA4, SMARCA5, SMC3, SNAI2, SNCG, SNW1, SNX6, SOCS1, SOD1, SOX10, SOX11, SOX18,
SOX2, SOX4, SOX5, SOX7, SOX9, SP1, SPHK1, SPI1, SPP1, SRC, SRF, SRSF3, STAT1, STAT2, STAT3, STAT4, STAT5A, STAT5B, STUB1, SUB1, SUMO1, SYK, TACSTD2, TADA3, TAF15,
TAF4, TARDBP, TCF3, TCL1A, TDG, TERT, TFDP3, TGFB1, TGFBR1, TGFBR2, TGM4, THRA, THRB, TIRAP, TLR2, TLR4, TLR9, TNF, TNFSF10, TNK2, TP53, TP63, TP73, TPD52, TRAF6,
TRRAP, TWIST2, UBE2I, UBE3A, UBR5, UHMK1, USF2, UXT, VCP, VDR, VEGFA, VHL, VIPR1, VWF, WBP2, WNT1, WT1, WWC1, WWOX, XPO1, YAP1, YBX1, YWHAG, YY1, ZAP70,
ZBTB16, ZBTB17, ZBTB32, ZBTB7C, ZFP36, ZFPM2, ZNF197, ZNF224, ZNF24, ZNF266, ZNF318, ZNF385B, ZNF622
